transcription-coupled nucleotide-excision repair
Xenopus tropicalis, Gene Ontology annotations

The nucleotide-excision repair process that carries out preferential repair of DNA lesions on the actively transcribed strand of the DNA duplex. In addition, the transcription-coupled nucleotide-excision repair pathway is required for the recognition and repair of a small subset of lesions that are not recognized by the global genome nucleotide excision repair pathway.

Identifier: GO:0006283
Synonyms: TC-NER; transcription-coupled NER; transcription-coupled repair
Parent terms: is a nucleotide-excision repair
Aspect: biological process
Evidence codes: IBA biological aspect of ancestor; IEA electronic annotation; ISS sequence or structural similarity

Genes annotated directly (4):
- ercc6 (excision repair cross-complementation group 6): involved in, IBA
- ercc8 (excision repair cross-complementation group 8): acts upstream of or within, IEA | involved in, IBA
- polr2i (polymerase (RNA) II subunit I): involved in, IBA
- uvssa (UV stimulated scaffold protein A): acts upstream of or within, ISS | involved in, IBA
